Organism: Mus musculus
Source: miEAA, GO Annotations indirect mature

microRNAs (3):
- mmu-miR-15a-5p
- mmu-miR-16-5p
- mmu-miR-27a-3p

microRNA set: positive regulation of mesodermal cell fate specification (GO:0048337)
